Organism: Mus musculus
Source: miEAA, GO Annotations indirect mature

microRNAs (3):
- mmu-miR-124-3p
- mmu-miR-15a-5p
- mmu-miR-136-5p

microRNA set: guanyl nucleotide binding (GO:0019001)
